H2R.ppp
Caenorhabditis elegans, WormBase anatomy annotations

post-embryonic cell of pedigree H2R.ppp

Identifier: WBbt:0007159
Parent terms: is a post-embryonic cell

Genes expressed here (2):
- lon-3 (Cuticle collagen lon-3): WBPaper00005272
- lin-42 (PAS domain-containing protein;Period protein homolog lin-42): WBPaper00003729
